# NEUROG2 (neurogenin 2)

Organism: Homo sapiens
Source: DoRothEA, low-confidence levels D and E
Confidence scale: A (highest, curated) to E (lowest, predicted from motifs or co-expression)

Confidence E, positive mode of regulation (329):
RRN3, CYP2D7, NLRC5, MED15, BRPF3, LRRC17, MIEF1, ZNF563, ABCB9, CSRNP3, PPARGC1B, ZNF750, GHRL, SGK2, TOX2, TIAL1, PPFIA3, TLL2, TCF12, ST7, C19orf47, FHL5, RAB41, GJB6, GDF2,
GOLGB1, ENTPD4, DLEC1, FGF13, ATG13, GRAMD2A, NOMO1, PCSK2, YLPM1, CTAGE8, ZBED2, FAP, PCNX4, PTPRK, PMFBP1, FAHD2A, SNX31, ARID4B, COL6A5, GNRHR, TRPM8, MCM7, BTNL8, LURAP1L, PLEKHA6,
GON4L, ZMIZ2, SEPTIN14, NUCB2, SLC45A4, GUCA1C, RXRG, ST13, ASCL4, CYP4X1, ACACA, GRB14, CPA2, LGALS9C, RIC1, STARD9, TMOD3, BCL7C, SLC6A13, SCAPER, SPINT3, ADGRL3, MAP2, ARHGAP31, PRKACB,
CD84, TMPRSS2, ELF4, CXorf51B, MAPT, ELF2, SLC27A1, MEI1, PDCD1, C12orf56, FGF20, FAHD2B, USP32, FOXN3, FREM1, OR5V1, LST1, ATP6V0A1, CENPH, MBNL2, VRK2, POMP, COQ5, OR10H4, SLC25A20,
IFI6, TAC4, TBX15, CUL4B, PRR23D1, SYNE1, DDX4, MYSM1, PSME4, MARCHF11, SORBS2, CHRNB4, GYS2, PTPRJ, TAL2, TCEANC, SERPINB7, NCOA7, RADX, CALD1, HIRA, NSUN6, MID1, PKP2, RFX7,
NOMO2, NBAS, OR56A5, MUCL3, AMER1, WFDC10B, EIF4G3, PCGF5, CD1D, PDPN, PDE11A, LGALS9B, CCL25, STAM, PIEZO2, LRRC74A, CR2, MMP11, SHISA5, FTHL17, LPCAT3, ZNF763, SLC7A8, DAB1, MPDZ,
ZNF547, PLEC, AP3D1, TRAPPC6B, DGAT2L6, AXIN2, FANCM, TJP2, MB, PPP1R21, IQGAP2, EPB41, EFCAB6, BAZ2B, KMT2E, INIP, SGIP1, C5orf47, AMMECR1, ZFP36L1, ZNF225, ADAMTSL1, MCTS1, ATP1A1, SHC4,
SERPINA1, ABI3BP, LGALS9, CCDC112, ALAS2, KATNBL1, FREY1, MYO18B, THPO, SCN7A, CYB561A3, FAM229B, MBNL1, RPTN, OR4S1, RNF44, ZDHHC7, GNA12, USP34, GNG2, NLRC4, VDAC3, CRISP1, DHX37, FAM20A,
ZNF749, TPCN1, PRL, SPATA7, KRTAP22-2, CTNNA2, EIF4ENIF1, PAFAH1B1, OVCH2, FRG2C, BOC, CACNA1C, BRAP, NRXN3, ASNSD1, OR5J2, CTNNBL1, NIN, GATM, MON2, DDI2, GRAMD1A, SUN3, GSG1, NUMB,
ZKSCAN7, PAQR7, TMEM260, CNBD2, SLC26A7, ZNF700, SCN2A, LDLRAD4, MYH15, RBBP8, ALCAM, CCR5, CDC42BPA, STON1-GTF2A1L, RIN1, PSD, ZNF227, NFATC2IP, LRRK1, TMEM266, TRPC3, AKR1D1, PCDHGC3, SIRT1, C8A,
BFAR, HOXA9, SYNJ1, TAF7L, ZBTB17, ERO1A, EPHX4, SVEP1, TRPM6, NAV2, MCMDC2, UBAC2, ABI1, DYM, NOMO3, MDGA2, IDNK, IKZF4, PPP2CB, WNT4, MINDY3, MED27, RALGPS1, CLEC4G, SYTL2,
C22orf39, SLC16A2, CCDC140, DHX38, NRK, DMD, CDH12, ZNF69, OR8H1, ARMCX3, ADAP2, WDPCP, CLK4, SCN11A, EIF5A, CLDN34, IFT57, THYN1, MELK, PDE4C, COL21A1, BNIP3L, ZNF189, IL6ST, ACAD8,
ABCA1, FUT1, STK31, NEBL, SMIM35, CDC14A, CPM, ANKHD1, OR5M11, CYP2D6, KDM7A, CCDC187, CDKL3, SAMSN1, CCDC150, CEP295, NCOA4, CCDC91, SPSB4, PTPN20, C1orf52, ZNF106, ATF7IP, SH3KBP1, RBBP5,
EMSY, NOX4, TRIM2, PLP1
